abnormal mitotic sister chromatid separation
Schizosaccharomyces pombe, PomBase single-locus phenotype annotations

A cellular process phenotype in which mitotic sister chromatid separation is abnormal. Mitotic sister chromatid separation is the process in which sister chromatids are physically detached from each other during mitosis.

Identifier: FYPO:0000670
Synonyms: abnormal mitotic chromosome separation; abnormal sister chromatid separation during mitosis; abnormal sister chromatid separation during vegetative growth
Parent terms: is a abnormal cellular process during vegetative growth; is a abnormal mitotic cell cycle process; part of abnormal mitotic sister chromatid segregation
Child terms with annotated genes: premature mitotic sister chromatid separation (7); abnormal rDNA separation (7); abolished mitotic sister chromatid separation (32); abolished centromeric DNA separation (1); delayed onset of mitotic sister chromatid separation (5); abnormal mitotic sister chromatid arm separation (1); abnormal telomeric DNA separation (2); mitotic sister chromatid separation in absence of mitotic spindle (2); abnormal mitotic chromosome movement towards spindle pole (2)

Genes whose perturbation gives this phenotype (10):
- orc5 (origin recognition complex subunit Orc5): orc5-H37 (amino_acid_mutation, Not assayed or wild type, microscopy) PMID:18414064
- cdc2 (cyclin-dependent protein kinase Cdk1/Cdc2): cdc2-Y15F (amino_acid_mutation, Not assayed or wild type, microscopy) PMID:2682257
- cdc13 (G2/M B-type cyclin Cdc13): cdc13-245 (amino_acid_mutation, Not assayed or wild type, microscopy) PMID:12023299
- rad31 (E1 ubiquitin-activating protein Rad31): rad31delta (deletion, microscopy) PMID:9092625
- psm3 (cohesin subunit Psm3): psm3-A561E (amino_acid_mutation, Not assayed or wild type, microscopy) PMID:29735656
- rqh1 (RecQ type DNA helicase Rqh1): rqh1delta (deletion, microscopy) PMID:20661445
- cut8 (nuclear proteasome tethering factor Cut8): cut8-563 (amino_acid_mutation, Not assayed or wild type, microscopy) PMID:11084332
- dnt1 (nucleolar protein Dnt1): dnt1delta (deletion, microscopy) PMID:36108046
- klp6 (kinesin-8 family plus-end directed microtubule motor Klp6): klp6+ (wild_type, Overexpression, cell growth assay) PMID:11967147
- brc1 (BRCT domain protein Brc1): brc1delta (deletion, microscopy) PMID:20661445; brc1-T643A (amino_acid_mutation, Not assayed or wild type, microscopy) PMID:20661445

Further genes annotated to more specific terms (44):
- alp14 (microtubule polymerase alp14)
- ark1 (aurora kinase)
- bir1 (survivin Bir1)
- bub1 (protein kinase Bub1)
- cbf11 (DNA-binding transcription factor, CBF1/Su(H)/LAG-1 family Cbf11)
- ccq1 (shelterin complex HEAT repeat subunit Ccq1)
- cdc48 (AAA family ATPase CDC48)
- cnd2 (condensin complex non-SMC subunit Cnd2)
- cnp20 (centromere receptor protein cnp20)
- cnp3 (centromere protein)
- csm1 (microtubule-site clamp monopolin complex subunit Csm1/Pcs1)
- cut1 (separase)
- cut11 (spindle pole body docking protein Cut11)
- cut14 (condensin complex SMC subunit Smc2)
- cut15 (karyopherin alpha Cut15)
- cut2 (securin cut2)
- cut23 (anaphase-promoting complex TPR lobe subcomplex subunit Apc8)
- cut3 (condensin complex SMC subunit Smc4)
- cut9 (anaphase-promoting complex TPR lobe subcomplex subunit Cut9/Apc6)
- dbl2 (DNA recombination protein Dbl2)
- dis1 (TOG/XMAP215 microtubule plus end tracking polymerase Dis1)
- dis2 (type 1 serine/threonine-protein phosphatase catalytic subunit Dis2)
- dis3 (3'-5' exoribonuclease subunit Dis3)
- dma1 (mitotic spindle checkpoint ubiquitin ligase Dma1)
- fft3 (protein Fft3)
- fta1 (kinetochore protein fta1)
- fta2 (CENP-P family protein Fta2)
- gef1 (RhoGEF for Cdc42 (Gef1))
- hsk1 (Dbf4(Dfp1)-dependent protein kinase Hsk1)
- int6 (translation initiation factor)
- klp5 (kinesin-8 family plus-end directed microtubule motor Klp5)
- mal2 (kinetochore protein mal2)
- mis4 (adherin Mis4)
- nse1 (Smc5-6 complex ubiquitin-protein ligase E3 subunit Nse1)
- psc3 (mitotic cohesin complex non-SMC subunit Psc3)
- rad21 (mitotic cohesin complex non-SMC subunit Rad21)
- rad3 (ATR checkpoint kinase Rad3)
- sad1 (protein Sad1)
- sos7 (protein sos7)
- spc7 (outer kinetochore KNL network protein, KNL-1 family member, blinkin, Spc7)
- swi6 (heterochromatin (HP1) family chromodomain protein Swi6)
- top2 (DNA topoisomerase II)
- ubc4 (ubiquitin-conjugating enzyme Ubc4)
- wip1 (CENP-W family protein Wip1)
